Gene set: MP:0004904 increased uterus weight
Species: Mus musculus
Database: Enrichr library MGI Mammalian Phenotype 2017
Set type: genes associated with a phenotype

Genes (9):
Chst10, Chst8, Epha1, Errfi1, Esr1, Fshr, Ghr, Nr5a2, Phb2
